Organism: Homo sapiens
Source: Harmonizome dataset Sanger Dependency Map Cancer Cell Line Proteomics
Set type: cell line
Association: gene-cell line associations by differential expression of genes across cell lines
Measurement: protein expression by mass spectrometry

Higher abundance (100):
ABCC1, ABCF3, ACAT2, ACO1, AFAP1, AKAP10, ANLN, AP3D1, ASPSCR1, ATP6V1C1, BAG6, BAIAP2, BOD1, BUD31, CAMKV, CBR1, CCDC59, CDC20, CMTR1, CNTRL, COASY, DDAH2, DNM1, DNM2, DST,
DYNC1H1, EEF1G, EHD1, EHD3, EIF3B, EML3, EML6, GBE1, GET4, GSK3B, HDAC3, HEBP1, HSPA13, IGF2R, ISYNA1, KCMF1, LOC105374685, LRRK1, MACF1, MSH3, MTCL2, MYO15A, NAA30, NCALD, NCOR2,
NEU1, NUFIP2, PCM1, PCNT, PCYT2, PELO, POLA1, POLE4, PPME1, PPP1R12BP1, PSMC2, PSMD1, PSMD14, PSMD2, PSMD8, PURB, PWP1, RAB28P1, RBBP5, RBM22, RELA, RFC5, RND3, RNF5, RPL30,
RPS10P5, RPS15A, RPS16, RRM2, RUFY1, SCAF4, SCRN1, SNX3, SNX8, SOD2, SQSTM1, SRSF2, SUPT4H1, TNPO1, TNS3, TTC1, TXNRD1, UAP1L1, UBA3, UBLCP1, UBR4, UBXN6, WBP2, XPO1, ZMYM4

Lower abundance (99):
- ACSL1 (acyl-CoA synthetase long chain family member 1)
- PUM2 (pumilio RNA binding family member 2)
- ZMYM3 (zinc finger MYM-type containing 3)
- NBN (nibrin)
- SDE2 (spliceosome associated SDE2)
- CUTC (cutC copper transporter)
- DNTTIP1 (deoxynucleotidyltransferase terminal interacting protein 1)
- WDR73 (WD repeat domain 73)
- TSFM (Ts translation elongation factor, mitochondrial)
- NFXL1 (nuclear transcription factor, X-box binding like 1)
- CEP57 (centrosomal protein 57)
- ACADSB (acyl-CoA dehydrogenase short/branched chain)
- OR52N2 (olfactory receptor family 52 subfamily N member 2)
- MGME1 (mitochondrial genome maintenance exonuclease 1)
- EDEM3 (ER degradation enhancing alpha-mannosidase like protein 3)
- RBM17 (RNA binding motif protein 17)
- ACAA2 (acetyl-CoA acyltransferase 2)
- NTM (neurotrimin)
- PRDX4 (peroxiredoxin 4)
- RBM15B (RNA binding motif protein 15B)
- BCL7C (BAF chromatin remodeling complex subunit BCL7C)
- FAM168A (family with sequence similarity 168 member A)
- CTDSPL2 (CTD small phosphatase like 2)
- SETD1A (SET domain containing 1A, histone lysine methyltransferase)
- ME2 (malic enzyme 2)
- TAOK2 (TAO kinase 2)
- OSBPL10 (oxysterol binding protein like 10)
- MED13 (mediator complex subunit 13)
- WFIKKN2 (WAP, follistatin/kazal, immunoglobulin, kunitz and netrin domain containing 2)
- DDB2 (damage specific DNA binding protein 2)
- ISCA2 (iron-sulfur cluster assembly 2)
- ARSB (arylsulfatase B)
- AACS (acetoacetyl-CoA synthetase)
- OSBP2 (oxysterol binding protein 2)
- TRAPPC12 (trafficking protein particle complex subunit 12)
- LOC101060177
- UQCRFS1 (ubiquinol-cytochrome c reductase, Rieske iron-sulfur polypeptide 1)
- NCAM1 (neural cell adhesion molecule 1)
- COX6A1 (cytochrome c oxidase subunit 6A1)
- ATAT1 (alpha tubulin acetyltransferase 1)
- MESTP4 (mesoderm specific transcript pseudogene 4)
- ACAT1 (acetyl-CoA acetyltransferase 1)
- LOC100129636
- LOC102724978
- MANF (mesencephalic astrocyte derived neurotrophic factor)
- NEURL4 (neuralized E3 ubiquitin protein ligase 4)
- WDR33 (WD repeat domain 33)
- STX3 (syntaxin 3)
- CCDC51 (coiled-coil domain containing 51)
- SPTY2D1 (SPT2 chromatin protein domain containing 1)
- SAR1B (secretion associated Ras related GTPase 1B)
- AIFM2 (AIF family member 2, ferroptosis suppressor)
- GNPNAT1 (glucosamine-phosphate N-acetyltransferase 1)
- CWC25 (CWC25 spliceosome associated protein)
- ACSF3 (acyl-CoA synthetase family member 3)
- CCP110 (centriolar coiled-coil protein 110)
- FKBP1A (FKBP prolyl isomerase 1A)
- HSPA1L (heat shock protein family A (Hsp70) member 1 like)
- TIMM9 (translocase of inner mitochondrial membrane 9)
- LGALS8 (galectin 8)
- CETN3 (centrin 3)
- LOC105375028 (uncharacterized LOC105375028)
- NUCLEOLINP2 (nucleolin pseudogene 2)
- WDR3 (WD repeat domain 3)
- CXXC5 (CXXC finger protein 5)
- GCFC2 (GC-rich sequence DNA-binding factor 2)
- NFIB (nuclear factor I B)
- NT5DC2 (5'-nucleotidase domain containing 2)
- TBC1D10B (TBC1 domain family member 10B)
- ALDH7A1 (aldehyde dehydrogenase 7 family member A1)
- TOMM22 (translocase of outer mitochondrial membrane 22)
- LBR (lamin B receptor)
- GLRX5 (glutaredoxin 5)
- RAD50 (RAD50 double strand break repair protein)
- FAM193B (family with sequence similarity 193 member B)
- SNX30 (sorting nexin family member 30)
- CGNL1 (cingulin like 1)
- ATP6V0D2 (ATPase H+ transporting V0 subunit d2)
- LOC105374084
- SLC30A7 (solute carrier family 30 member 7)
- GPR107 (G protein-coupled receptor 107)
- LSR (lipolysis stimulated lipoprotein receptor)
- OXR1 (oxidation resistance 1)
- UBAC1 (UBA domain containing 1)
- LOC105377427
- BRI3BP (BRI3 binding protein)
- UQCC2 (ubiquinol-cytochrome c reductase complex assembly factor 2)
- ERMP1 (endoplasmic reticulum metallopeptidase 1)
- ST3GAL6 (ST3 beta-galactoside alpha-2,3-sialyltransferase 6)
- LOC440792
- KIF3A (kinesin family member 3A)
- MIER1 (MIER1 transcriptional regulator)
- NR4A2 (nuclear receptor subfamily 4 group A member 2)
- HADH (hydroxyacyl-CoA dehydrogenase)
- ARID5B (AT-rich interaction domain 5B)
- ST3GAL1 (ST3 beta-galactoside alpha-2,3-sialyltransferase 1)
- BPNT1 (3'(2'), 5'-bisphosphate nucleotidase 1)
- VEZF1 (vascular endothelial zinc finger 1)
- PEX19 (peroxisomal biogenesis factor 19)

Set: NCI-H2731
cell line derived from Mesothelioma Unknown (Cell Model Passports, SIDM00098)
Link: https://cellmodelpassports.sanger.ac.uk/passports/SIDM00098
